N-(2-CHLOROPHENYL)CINNAMAMIDE
Homo sapiens, Probes & Drugs

Targets (4):
- EGFR (epidermal growth factor receptor): cellular pActivity 5.01
- MMP1 (matrix metallopeptidase 1): biochemical pActivity 5.5
- MMP2 (matrix metallopeptidase 2): biochemical pActivity 8.0
- MMP9 (matrix metallopeptidase 9): biochemical pActivity 7.86
